Organism: Homo sapiens
Source: miEAA, miRTarBase mature

microRNAs (15):
- hsa-miR-4722-3p
- hsa-miR-4423-3p
- hsa-miR-940
- hsa-miR-1910-3p
- hsa-miR-6893-5p
- hsa-miR-34b-5p
- hsa-miR-2682-5p
- hsa-miR-6511a-5p
- hsa-miR-449c-5p
- hsa-miR-6727-3p
- hsa-miR-16-5p
- hsa-miR-4763-5p
- hsa-miR-33a-5p
- hsa-miR-596
- hsa-miR-6808-5p

microRNA set: VTI1B
